# Low Birth Weights

Organism: Homo sapiens
Source: Enrichr library DisGeNET
Set type: genes associated with a disease
Resource: https://www.disgenet.org

Genes (92):
- ABCC8 (ATP binding cassette subfamily C member 8)
- ACTB (actin beta)
- ASCL1 (achaete-scute family bHLH transcription factor 1)
- AUTS2 (activator of transcription and developmental regulator AUTS2)
- BUB1B (BUB1 mitotic checkpoint serine/threonine kinase B)
- CCDC8 (coiled-coil domain containing 8 subunit of 3M complex)
- CCNQ (cyclin Q)
- CEP57 (centrosomal protein 57)
- CNTN1 (contactin 1)
- COL1A1 (collagen type I alpha 1 chain)
- COL1A2 (collagen type I alpha 2 chain)
- COQ7 (coenzyme Q7, hydroxylase)
- CPLX1 (complexin 1)
- CTBP1 (C-terminal binding protein 1)
- CUL7 (cullin 7)
- DNM2 (dynamin 2)
- DOK7 (docking protein 7)
- DYRK1A (dual specificity tyrosine phosphorylation regulated kinase 1A)
- EMG1 (EMG1 N1-specific pseudouridine methyltransferase)
- ERCC2 (ERCC excision repair 2, TFIIH core complex helicase subunit)
- ERCC6 (ERCC excision repair 6, chromatin remodeling factor)
- FAM111A (FAM111 trypsin like peptidase A)
- FANCA (FA complementation group A)
- FANCC (FA complementation group C)
- FANCD2 (FA complementation group D2)
- FANCE (FA complementation group E)
- FBN1 (fibrillin 1)
- FBXL4 (F-box and leucine rich repeat protein 4)
- FGFRL1 (fibroblast growth factor receptor like 1)
- FLCN (folliculin)
- FZD4 (frizzled class receptor 4)
- GATA6 (GATA binding protein 6)
- GCK (glucokinase)
- GK (glycerol kinase)
- GTF2E2 (general transcription factor IIE subunit 2)
- H19 (H19 imprinted maternally expressed transcript)
- HADHA (hydroxyacyl-CoA dehydrogenase trifunctional multienzyme complex subunit alpha)
- HADHB (hydroxyacyl-CoA dehydrogenase trifunctional multienzyme complex subunit beta)
- HSD11B2 (hydroxysteroid 11-beta dehydrogenase 2)
- IGF1 (insulin like growth factor 1)
- IGF2 (insulin like growth factor 2)
- IGHMBP2 (immunoglobulin mu DNA binding protein 2)
- INS (insulin)
- INSR (insulin receptor)
- KCNJ1 (potassium inwardly rectifying channel subfamily J member 1)
- KCNJ11 (potassium inwardly rectifying channel subfamily J member 11)
- LETM1 (leucine zipper and EF-hand containing transmembrane protein 1)
- LRP5 (LDL receptor related protein 5)
- MCTP2 (multiple C2 and transmembrane domain containing 2)
- MRPS16 (mitochondrial ribosomal protein S16)
- MTO1 (mitochondrial tRNA translation optimization 1)
- MUSK (muscle associated receptor tyrosine kinase)
- MYH3 (myosin heavy chain 3)
- NDP (norrin cystine knot growth factor NDP)
- NPHS1 (NPHS1 adhesion molecule, nephrin)
- NSD2 (nuclear receptor binding SET domain protein 2)
- NSUN2 (NOP2/Sun RNA methyltransferase 2)
- ORC1 (origin recognition complex subunit 1)
- PAM16 (presequence translocase associated motor 16)
- PDHA1 (pyruvate dehydrogenase E1 subunit alpha 1)
- PDX1 (pancreatic and duodenal homeobox 1)
- PHOX2B (paired like homeobox 2B)
- PIK3R1 (phosphoinositide-3-kinase regulatory subunit 1)
- PNPLA6 (patatin like domain 6, lysophospholipase)
- POC1A (POC1 centriolar protein A)
- POR (cytochrome p450 oxidoreductase)
- PPP1R15B (protein phosphatase 1 regulatory subunit 15B)
- PTF1A (pancreas associated transcription factor 1a)
- PTS (6-pyruvoyltetrahydropterin synthase)
- RAPSN (receptor associated protein of the synapse)
- RBBP8 (RB binding protein 8, endonuclease)
- RET (ret proto-oncogene)
- SBDS (SBDS ribosome maturation factor)
- SIN3A (SIN3 transcription regulator family member A)
- SKIC2 (SKI2 subunit of superkiller complex)
- SKIC3 (SKI3 subunit of superkiller complex)
- SLC12A1 (solute carrier family 12 member 1)
- STAMBP (STAM binding protein)
- TAF13 (TATA-box binding protein associated factor 13)
- TALDO1 (transaldolase 1)
- TAPT1 (transmembrane anterior posterior transformation 1)
- TBR1 (T-box brain transcription factor 1)
- TGFB3 (transforming growth factor beta 3)
- THRB (thyroid hormone receptor beta)
- TMEM70 (transmembrane protein 70)
- TRAIP (TRAF interacting protein)
- TSHR (thyroid stimulating hormone receptor)
- UBR1 (ubiquitin protein ligase E3 component n-recognin 1)
- VPS13B (vacuolar protein sorting 13 homolog B)
- WDR73 (WD repeat domain 73)
- ZNF335 (zinc finger protein 335)
- ZNF592 (zinc finger protein 592)
